Organism: Homo sapiens
Source: Probes & Drugs

Targets (25):
- APOBEC3G (apolipoprotein B mRNA editing enzyme catalytic subunit 3G): biochemical pActivity 5.58
- HIF1A (hypoxia inducible factor 1 subunit alpha): biochemical pActivity 4.9
- PMP22 (peripheral myelin protein 22): biochemical pActivity 4.52
- CHRNA3 (cholinergic receptor nicotinic alpha 3 subunit): biochemical pActivity 6.76
- CHRNA10 (cholinergic receptor nicotinic alpha 10 subunit): biochemical pActivity 6.76
- CYP3A4 (cytochrome P450 family 3 subfamily A member 4): biochemical pActivity 5.0
- CHRNA7 (cholinergic receptor nicotinic alpha 7 subunit): biochemical pActivity 6.76
- CHRNB4 (cholinergic receptor nicotinic beta 4 subunit): biochemical pActivity 6.76
- CHRNB2 (cholinergic receptor nicotinic beta 2 subunit): biochemical pActivity 5.6; cellular pActivity 7.05
- CHRNA2 (cholinergic receptor nicotinic alpha 2 subunit): biochemical pActivity 6.76
- HSD17B10 (hydroxysteroid 17-beta dehydrogenase 10): biochemical pActivity 4.4
- NACHRALPHA5: biochemical pActivity 4.06
- KMT2A (lysine methyltransferase 2A): biochemical pActivity 4.6
- CHRNA4 (cholinergic receptor nicotinic alpha 4 subunit): biochemical pActivity 5.6; cellular pActivity 7.05
- CHRNA1 (cholinergic receptor nicotinic alpha 1 subunit): biochemical pActivity 4.92
- CHRNA6 (cholinergic receptor nicotinic alpha 6 subunit): biochemical pActivity 6.76
- NFKB1 (nuclear factor kappa B subunit 1): biochemical pActivity 5.5
- CHRNA9 (cholinergic receptor nicotinic alpha 9 subunit): biochemical pActivity 6.76
- CHRNB3 (cholinergic receptor nicotinic beta 3 subunit): biochemical pActivity 6.76
- ALOX15 (arachidonate 15-lipoxygenase): biochemical pActivity 4.8
- APOBEC3A (apolipoprotein B mRNA editing enzyme catalytic subunit 3A): biochemical pActivity 5.71
- MEN1 (menin 1): biochemical pActivity 4.6
- POLB (DNA polymerase beta): biochemical pActivity 4.25
- CHRNA5 (cholinergic receptor nicotinic alpha 5 subunit): biochemical pActivity 6.76
- CHRM1 (cholinergic receptor muscarinic 1): biochemical pActivity 4.85

Compound: DMPP
